GO term: pantothenate kinase activity
Species: Danio rerio
Database: Gene Ontology annotations
Description: Catalysis of the reaction: ATP + pantothenate = ADP + D-4'-phosphopantothenate.
Identifier: GO:0004594
Parent terms: is a kinase activity; is a phosphotransferase activity, alcohol group as acceptor
Aspect: molecular function
Evidence codes: IBA biological aspect of ancestor; IEA electronic annotation

Genes annotated directly (2):
- pank2 (pantothenate kinase 2): enables, IEA; IBA
- pank1a (pantothenate kinase 1a): enables, IEA; IBA

Shown not to apply (1):
- pank4 (pantothenate kinase 4 (inactive)): enables, IBA
